Gene set: p22phox
Species: Homo sapiens
Database: Harmonizome dataset GeneRIF Biological Term Annotations
Set type: biological term
Association: gene-biological term associations from literature-supported statements describing functions of genes
Measurement: association by literature curation

Genes (27):
CAT NCF1C NOX4 MAPK14 PPARG PARP1 PRKCB SERPINE1 NCF4 PRKCA HMOX1 NCF2 AKT1 POLDIP2 CYBB NOXO1 WASF1 FOS CYBA NOX1 PRKCD FLT3 SRC PRKCZ NOX3
NOXA1 NCF1
